# aminomethyltransferase activity

Organism: Candida albicans SC5314
Source: Gene Ontology annotations
Aspect: molecular function
Evidence codes: IBA biological aspect of ancestor; IEA electronic annotation

Catalysis of the reaction: N(6)-[(R)-S(8)-aminomethyldihydrolipoyl]-L-lysyl-[protein] + (6S)-5,6,7,8-tetrahydrofolate = N(6)-[(R)-dihydrolipoyl]-L-lysyl-[protein] + (6R)-5,10-methylene-5,6,7,8-tetrahydrofolate + NH4+.

Genes annotated directly (1):
- GCV1 (glycine decarboxylase subunit T): enables, IEA; IBA

Identifier: GO:0004047
Parent terms: is a hydroxymethyl-, formyl- and related transferase activity
